Compound: 2,3,5-TRICHLOROPHENOL
Species: Homo sapiens
Database: DSigDB
Evidence: PubChem bioassay activity

Targets (3):
- NFE2L2 (NFE2 like bZIP transcription factor 2): Potency 62.6256 uM; Ratio Potency (uM) 62.6256 uM; Potency 66.8242 uM
- AHR (aryl hydrocarbon receptor): AhR Potency (uM) 23.0897 uM; Potency 24.9317 uM
- AR (androgen receptor): Potency 50.1789 uM; Potency 62.6256 uM
